Organism: Sus scrofa
Source: Gene Ontology annotations
Aspect: molecular function
Evidence codes: IBA biological aspect of ancestor; IEA electronic annotation; ISS sequence or structural similarity

Genes annotated directly (4):
- ACR (acrosin): enables, IEA; ISS
- CLEC17A (C-type lectin domain containing 17A): enables, IBA; IEA
- LMAN2 (lectin, mannose binding 2): enables, IBA; IEA
- MBL1 (mannose binding lectin 1): enables, ISS

Genes annotated directly: enables, IEA (6):
- IGF2R (insulin like growth factor 2 receptor)
- COLEC11 (collectin subfamily member 11)
- COLEC10 (collectin subfamily member 10)
- MRC1 (mannose receptor C-type 1)
- CLN5 (CLN5 intracellular trafficking protein)
- MBL2 (mannose binding lectin 2)

Genes annotated directly: enables, IBA (4):
ASGR2, LMAN2L, LMAN1, LMAN1L

GO term: D-mannose binding
Binding to mannose, a monosaccharide hexose, stereoisomeric with glucose, that occurs naturally only in polymerized forms called mannans.
Identifier: GO:0005537
Parent terms: is a monosaccharide binding
